Bernard-Soulier Syndrome, Type C
Rattus norvegicus, Rat Genome Database disease ontology annotations

Identifier: DOID:9001316
Synonyms: GP-9 related condition; GP9-RELATED DISORDERS
Parent terms: is a Bernard-Soulier syndrome
Evidence codes: ISO sequence orthology

Genes annotated directly (1):
- Gp9 (glycoprotein IX (platelet)): ISO from ClinVar PMID:12100158; ISO PMID:8481514
